Organism: Homo sapiens
Source: Enrichr library Rare Diseases AutoRIF Gene Lists
Set type: genes associated with a disease
Resource: https://amp.pharm.mssm.edu/geneshot/

Genes (22):
- BORA (BORA aurora kinase A activator)
- CHRNE (cholinergic receptor nicotinic epsilon subunit)
- RYR2 (ryanodine receptor 2)
- CHRNG (cholinergic receptor nicotinic gamma subunit)
- TNNT3 (troponin T3, fast skeletal type)
- SYNE1 (spectrin repeat containing nuclear envelope protein 1)
- CFL2 (cofilin 2)
- CHRND (cholinergic receptor nicotinic delta subunit)
- TNNI2 (troponin I2, fast skeletal type)
- PALM (paralemmin)
- RYR1 (ryanodine receptor 1)
- MTM1 (myotubularin 1)
- CNTN1 (contactin 1)
- TPM3 (tropomyosin 3)
- MYH3 (myosin heavy chain 3)
- CHRNA1 (cholinergic receptor nicotinic alpha 1 subunit)
- CHRNB1 (cholinergic receptor nicotinic beta 1 subunit)
- GBE1 (1,4-alpha-glucan branching enzyme 1)
- DOK7 (docking protein 7)
- RYR3 (ryanodine receptor 3)
- RAPSN (receptor associated protein of the synapse)
- TPM2 (tropomyosin 2)

Set: Multiple pterygium syndrome lethal type
